# immunodeficiency 99

Organism: Rattus norvegicus
Source: Alliance of Genome Resources disease annotations
Evidence codes: IEA electronic annotation

A combined T cell and B cell immunodeficiency that is characterized by the onset of recurrent sinopulmonary infections in early childhood and that has material basis in homozygous mutation in the CTNNBL1 gene on chromosome 20q11.

Associated genes (1):
- Ctnnbl1 (catenin, beta like 1): implicated via orthology, IEA based on CTNNBL1 (Hsa)

Identifier: DOID:0061069
Synonyms: IMD99; immunodeficiency 99 with hypogammaglobulinemia and autoimmune cytopenias
Parent terms: is a autosomal recessive disease; is a combined T cell and B cell immunodeficiency
